GO term: negative regulation of centrosome duplication
Species: Mus musculus
Database: Gene Ontology annotations
Description: Any process that decreases the frequency, rate or extent of centrosome duplication. Centrosome duplication is the replication of a centrosome, a structure comprised of a pair of centrioles and peri-centriolar material from which a microtubule spindle apparatus is organized.
Identifier: GO:0010826
Parent terms: is a regulation of centrosome duplication; is a negative regulation of centrosome cycle
Regulates: negatively regulates centrosome duplication
Child terms with annotated genes: negative regulation of centriole replication (6)
Aspect: biological process
Evidence codes: IEA electronic annotation; IMP mutant phenotype; ISO sequence orthology; ISS sequence or structural similarity

Genes annotated directly (6):
- Ccnf (cyclin F): acts upstream of or within, IMP (occurs in fibroblast) PMID:20596027 | involved in, ISS; IEA; ISO
- Cenatac (centrosomal AT-AC splicing factor): involved in, ISS; IEA; ISO
- Kifc1 (kinesin family member C1): acts upstream of or within, IMP PMID:16638812
- Npm1 (nucleophosmin 1): involved in, IEA; ISO
- Nubp1 (nucleotide binding protein 1): acts upstream of or within, IMP PMID:16638812; IMP PMID:23028652
- Tmem67 (transmembrane protein 67): involved in, IMP PMID:19515853; ISO

Further genes annotated to more specific terms (6):
- Cdk5rap2 (CDK5 regulatory subunit associated protein 2)
- Kat2a (K(lysine) acetyltransferase 2A)
- Kat2b (K(lysine) acetyltransferase 2B)
- Rbm14 (RNA binding motif protein 14)
- Saxo6 (stabilizer of axonemal microtubules 6)
- Trim37 (tripartite motif-containing 37)
